Organism: Mus musculus
Source: CellMarker 2.0
Tissue: Bone marrow
Condition: normal

Marker genes (1):
- Bcas1 (brain enriched myelin associated protein 1): experiment (PMID 33637528)

Cell type: Oligodendrocyte, Bone marrow
Cell Ontology: CL:0000128
Papers: iversified transcriptional responses of myeloid and glial cells in spinal cord injury shaped by HDAC17 activity. Science advances 2021 (PMID 33637528)
